Gene set: Daniloski et al. Cell CRISPR screen to negative hits
Species: Homo sapiens
Database: Enrichr library COVID-19 Related Gene Sets 2021
Set type: gene sets from coronavirus studies: infection signatures, host interactors and screen hits
Resource: https://maayanlab.cloud/covid19/

Genes (133):
- NDUFV2 (NADH:ubiquinone oxidoreductase core subunit V2)
- IL6 (interleukin 6)
- MED14 (mediator complex subunit 14)
- RALGAPA2 (Ral GTPase activating protein catalytic subunit alpha 2)
- ACTN4 (actinin alpha 4)
- TBC1D22A (TBC1 domain family member 22A)
- COMTD1 (catechol-O-methyltransferase domain containing 1)
- CDC42BPG (CDC42 binding protein kinase gamma)
- DEFB110 (defensin beta 110)
- TMEM50A (transmembrane protein 50A)
- POLB (DNA polymerase beta)
- P2RX5 (purinergic receptor P2X 5)
- MEX3D (mex-3 RNA binding family member D)
- CRISPLD2 (cysteine rich secretory protein LCCL domain containing 2)
- ZNF595 (zinc finger protein 595)
- IGFALS (insulin like growth factor binding protein acid labile subunit)
- PRPF40A (pre-mRNA processing factor 40A)
- GAR1 (GAR1 ribonucleoprotein)
- KDELR2 (KDEL endoplasmic reticulum protein retention receptor 2)
- WFDC12 (WAP four-disulfide core domain 12)
- CKLF (chemokine like factor)
- FES (FES proto-oncogene, tyrosine kinase)
- PDHB (pyruvate dehydrogenase E1 subunit beta)
- COL11A1 (collagen type XI alpha 1 chain)
- KLHL21 (kelch like family member 21)
- INSM2 (INSM transcriptional repressor 2)
- OVCH1 (ovochymase 1)
- DDA1 (DET1 and DDB1 associated 1)
- CHRNB1 (cholinergic receptor nicotinic beta 1 subunit)
- OR5K1 (olfactory receptor family 5 subfamily K member 1)
- ZNF232 (zinc finger protein 232)
- HOXC6 (homeobox C6)
- IL15 (interleukin 15)
- NOL7 (nucleolar protein 7)
- SGIP1 (SH3GL interacting endocytic adaptor 1)
- RPS9 (ribosomal protein S9)
- GFAP (glial fibrillary acidic protein)
- PTGES3L (prostaglandin E synthase 3 like)
- ZNF850 (zinc finger protein 850)
- APOBEC3C (apolipoprotein B mRNA editing enzyme catalytic subunit 3C)
- VPS13A (vacuolar protein sorting 13 homolog A)
- SIN3B (SIN3 transcription regulator family member B)
- MASP1 (MBL associated serine protease 1)
- CLN5 (CLN5 lysosomal BMP synthase)
- VRK2 (VRK serine/threonine kinase 2)
- KIF4A (kinesin family member 4A)
- DLGAP5 (DLG associated protein 5)
- ASB2 (ankyrin repeat and SOCS box containing 2)
- GRAMD4 (GRAM domain containing 4)
- MRPL19 (mitochondrial ribosomal protein L19)
- MRPL41 (mitochondrial ribosomal protein L41)
- RHOD (ras homolog family member D)
- ORM1 (orosomucoid 1)
- ARMCX6 (armadillo repeat containing X-linked 6)
- LCN8 (lipocalin 8)
- TUBG1 (tubulin gamma 1)
- PRIM2 (DNA primase subunit 2)
- SCD (stearoyl-CoA desaturase)
- CYLC1 (cylicin 1)
- BOP1 (BOP1 ribosomal biogenesis factor)
- DMRTB1 (DMRT like family B with proline rich C-terminal 1)
- RSPO4 (R-spondin 4)
- ACTRT2 (actin related protein T2)
- UBE2Q1 (ubiquitin conjugating enzyme E2 Q1)
- MAP2K2 (mitogen-activated protein kinase kinase 2)
- RPL4 (ribosomal protein L4)
- CDK1 (cyclin dependent kinase 1)
- SEMA3C (semaphorin 3C)
- PSMB4 (proteasome 20S subunit beta 4)
- B4GALNT4 (beta-1,4-N-acetyl-galactosaminyltransferase 4)
- PRDX1 (peroxiredoxin 1)
- RPL19 (ribosomal protein L19)
- KRT77 (keratin 77)
- DNAJC8 (DnaJ heat shock protein family (Hsp40) member C8)
- RNF13 (ring finger protein 13)
- AKR1C4 (aldo-keto reductase family 1 member C4)
- LUZP2 (leucine zipper protein 2)
- CWF19L2 (CWF19 like cell cycle control factor 2)
- IFRD2 (interferon related developmental regulator 2)
- SNRNP27 (small nuclear ribonucleoprotein U4/U6.U5 subunit 27)
- PSMA8 (proteasome 20S subunit alpha 8)
- EED (embryonic ectoderm development)
- IFT25 (intraflagellar transport 25)
- ANKRD27 (ankyrin repeat domain 27)
- ZNF480 (zinc finger protein 480)
- RUSC1 (RUN and SH3 domain containing 1)
- TULP1 (TUB like protein 1)
- SRSF7 (serine and arginine rich splicing factor 7)
- MTPAP (mitochondrial poly(A) polymerase)
- SPRED1 (sprouty related EVH1 domain containing 1)
- HMX3 (H6 family homeobox 3)
- SH3BGR (SH3 domain binding glutamate rich protein)
- PDLIM7 (PDZ and LIM domain 7)
- ZNF426 (zinc finger protein 426)
- LUC7L (LUC7 like)
- VENTX (VENT homeobox)
- SLC6A7 (solute carrier family 6 member 7)
- MAP3K13 (mitogen-activated protein kinase kinase kinase 13)
- RPL32 (ribosomal protein L32)
- RUFY3 (RUN and FYVE domain containing 3)
- NCAPG (non-SMC condensin I complex subunit G)
- EGR2 (early growth response 2)
- GSPT2 (G1 to S phase transition 2)
- TPH1 (tryptophan hydroxylase 1)
- IPMK (inositol polyphosphate multikinase)
- KCNV1 (potassium voltage-gated channel modifier subfamily V member 1)
- GATA2 (GATA binding protein 2)
- CBX1 (chromobox 1)
- KLF16 (KLF transcription factor 16)
- TMEM91 (transmembrane protein 91)
- ZNF549 (zinc finger protein 549)
- DOCK1 (dedicator of cytokinesis 1)
- MYL3 (myosin light chain 3)
- MAGIX (MAGI family member, X-linked)
- RBM8A (RNA binding motif protein 8A)
- RNGTT (RNA guanylyltransferase and 5'-phosphatase)
- CCDC172 (coiled-coil domain containing 172)
- RBM7 (RNA binding motif protein 7)
- SUGP1 (SURP and G-patch domain containing 1)
- COLEC12 (collectin subfamily member 12)
- UBXN2A (UBX domain protein 2A)
- NAA10 (N-alpha-acetyltransferase 10, NatA catalytic subunit)
- RRAS2 (RAS related 2)
- OR5T1 (olfactory receptor family 5 subfamily T member 1)
- SWT1 (SWT1 RNA endoribonuclease homolog)
- API5 (apoptosis inhibitor 5)
- ZNF524 (zinc finger protein 524)
- POLA1 (DNA polymerase alpha 1, catalytic subunit)
- SERPINB1 (serpin family B member 1)
- MYPOP (Myb related transcription factor, partner of profilin)
- TIAM2 (TIAM Rac1 associated GEF 2)
- CCR5 (C-C motif chemokine receptor 5)
- SIK2 (salt inducible kinase 2)
